GOBP_NEGATIVE_REGULATION_OF_REACTIVE_OXYGEN_SPECIES_BIOSYNTHETIC_PROCESS
Homo sapiens, MSigDB 2026.2.Hs, GO biological process

negative regulation of reactive oxygen species biosynthetic process

Exact source: GO:1903427

Members (23):
- MPV17L (MPV17 mitochondrial inner membrane protein like)
- PARK7 (Parkinsonism associated deglycase)
- STAT3 (signal transducer and activator of transcription 3)
- CFLAR (CASP8 and FADD like apoptosis regulator)
- HIF1A (hypoxia inducible factor 1 subunit alpha)
- RHOA (ras homolog family member A)
- PAGE4 (PAGE family member 4)
- MIR181A2 (microRNA 181a-2)
- ABCB7 (ATP binding cassette subfamily B member 7)
- ABCD2 (ATP binding cassette subfamily D member 2)
- NDUFC2 (NADH:ubiquinone oxidoreductase subunit C2)
- PPARA (peroxisome proliferator activated receptor alpha)
- FYN (FYN proto-oncogene, Src family tyrosine kinase)
- SLC18A2 (solute carrier family 18 member A2)
- MIR590 (microRNA 590)
- ABCD1 (ATP binding cassette subfamily D member 1)
- TRAP1 (TNF receptor associated protein 1)
- COXFA4L2 (cytochrome c oxidase hypoxia associated subunit FA4L2)
- MIR21 (microRNA 21)
- INS (insulin)
- PRKN (parkin RBR E3 ubiquitin protein ligase)
- CA3 (carbonic anhydrase 3)
- ADCY10 (adenylate cyclase 10)
